# Brain injury chronic

Organism: Mus musculus
Source: miEAA, MNDR precursor

microRNAs (30):
- mmu-mir-27a
- mmu-mir-187
- mmu-mir-26b
- mmu-mir-31
- mmu-mir-98
- mmu-mir-132
- mmu-mir-342
- mmu-mir-222
- mmu-mir-146a
- mmu-let-7d
- mmu-let-7b
- mmu-mir-210
- mmu-mir-30e
- mmu-mir-495
- mmu-mir-29a
- mmu-mir-488
- mmu-mir-151
- mmu-mir-448
- mmu-mir-107
- mmu-mir-125a
- mmu-mir-668
- mmu-mir-34c
- mmu-mir-25
- mmu-mir-186
- mmu-mir-539
- mmu-mir-188
- mmu-mir-30b
- mmu-let-7e
- mmu-mir-449a
- mmu-mir-204
